PMC5752532-oncotarget-08-109436-s004.xlsx-Cancer Vs Normal-down-Hedgehog Signaling Pathway
Homo sapiens, Enrichr library Rummagene signatures

Study: PMC5752532
Set type: gene sets mined from supplementary tables of open-access papers
Resource: https://rummagene.com/

Labelled down (11):
BMP4 BMP8A BMP8B BTRC IHH PTCH1 SHH SMO WNT10B WNT4 WNT6
